Organism: Homo sapiens
Source: Harmonizome dataset GO Biological Process Annotations 2025
Set type: biological process
Association: gene-biological process associations from curated gene annotations
Measurement: association by literature curation

Genes (77):
- AAK1 (AP2 associated kinase 1)
- ACVRL1 (activin A receptor like type 1)
- AKT1 (AKT serine/threonine kinase 1)
- ARRB1 (arrestin beta 1)
- ARRDC1 (arrestin domain containing 1)
- BEND6 (BEN domain containing 6)
- BMP2K (BMP2 inducible kinase)
- CCN3 (cellular communication network factor 3)
- CCNC (cyclin C)
- CD46 (CD46 molecule)
- CDK3 (cyclin dependent kinase 3)
- CHAC1 (ChaC glutathione specific gamma-glutamylcyclotransferase 1)
- DLK1 (delta like non-canonical Notch ligand 1)
- DLK2 (delta like non-canonical Notch ligand 2)
- DLL1 (delta like canonical Notch ligand 1)
- DLL3 (delta like canonical Notch ligand 3)
- DLL4 (delta like canonical Notch ligand 4)
- DTX1 (deltex E3 ubiquitin ligase 1)
- EGFL7 (EGF like domain multiple 7)
- ENHO (energy homeostasis associated)
- EPN2 (epsin 2)
- FBXW7 (F-box and WD repeat domain containing 7)
- GALNT11 (polypeptide N-acetylgalactosaminyltransferase 11)
- GATA2 (GATA binding protein 2)
- GATA5 (GATA binding protein 5)
- GDF2 (growth differentiation factor 2)
- HEY1 (hes related family bHLH transcription factor with YRPW motif 1)
- HEY2 (hes related family bHLH transcription factor with YRPW motif 2)
- HIF1AN (hypoxia inducible factor 1 subunit alpha inhibitor)
- IL6ST (interleukin 6 cytokine family signal transducer)
- ITGB1BP1 (integrin subunit beta 1 binding protein 1)
- JAG1 (jagged canonical Notch ligand 1)
- JAG2 (jagged canonical Notch ligand 2)
- LFNG (LFNG O-fucosylpeptide 3-beta-N-acetylglucosaminyltransferase)
- LLGL1 (LLGL scribble cell polarity complex component 1)
- LLGL2 (LLGL scribble cell polarity complex component 2)
- MAGEA1 (MAGE family member A1)
- MESP1 (mesoderm posterior bHLH transcription factor 1)
- METTL3 (methyltransferase 3, N6-adenosine-methyltransferase complex catalytic subunit)
- MFNG (MFNG O-fucosylpeptide 3-beta-N-acetylglucosaminyltransferase)
- MMP14 (matrix metallopeptidase 14)
- NANOS3 (nanos C2HC-type zinc finger 3)
- NEURL1 (neuralized E3 ubiquitin protein ligase 1)
- NLE1 (notchless homolog 1)
- NOD2 (nucleotide binding oligomerization domain containing 2)
- NOTCH2NLB (notch 2 N-terminal like B)
- NOTCH2NLC (notch 2 N-terminal like C)
- NRARP (NOTCH regulated ankyrin repeat protein)
- OVOL2 (ovo like zinc finger 2)
- PDCD10 (programmed cell death 10)
- POFUT1 (protein O-fucosyltransferase 1)
- POGLUT1 (protein O-glucosyltransferase 1)
- PRAG1 (PEAK1 related, kinase-activating pseudokinase 1)
- PRKCI (protein kinase C iota)
- RFNG (RFNG O-fucosylpeptide 3-beta-N-acetylglucosaminyltransferase)
- RITA1 (RBPJ interacting and tubulin associated 1)
- RMP64 (ribonuclease MRP subunit p64)
- ROBO1 (roundabout guidance receptor 1)
- ROBO2 (roundabout guidance receptor 2)
- SRC (SRC proto-oncogene, non-receptor tyrosine kinase)
- SREBF2 (sterol regulatory element binding transcription factor 2)
- STAT3 (signal transducer and activator of transcription 3)
- SYNJ2BP (synaptojanin 2 binding protein)
- TCIM (transcriptional and immune response regulator)
- TGFB2 (transforming growth factor beta 2)
- TM2D3 (TM2 domain containing 3)
- TP63 (tumor protein p63)
- TSPAN14 (tetraspanin 14)
- TSPAN15 (tetraspanin 15)
- TSPAN5 (tetraspanin 5)
- TSPEAR (thrombospondin type laminin G domain and EAR repeats)
- WNT1 (Wnt family member 1)
- WWP2 (WW domain containing E3 ubiquitin protein ligase 2)
- YJEFN3 (YjeF N-terminal domain containing 3)
- YTHDF2 (YTH N6-methyladenosine RNA binding protein F2)
- ZBTB7A (zinc finger and BTB domain containing 7A)
- ZMIZ1 (zinc finger MIZ-type containing 1)

Gene list: regulation of Notch signaling pathway
Any process that modulates the frequency, rate or extent of the Notch signaling pathway. (Gene Ontology, GO_0008593)
Link: http://amigo.geneontology.org/amigo/term/GO:0008593
